protein folding (GO:0006457)
Homo sapiens, miEAA, GO Annotations indirect mature

microRNAs (1433):
hsa-miR-939-3p, hsa-miR-4513, hsa-miR-6876-3p, hsa-miR-6512-5p, hsa-miR-548c-3p, hsa-miR-8069, hsa-miR-455-3p, hsa-miR-4269, hsa-miR-544b, hsa-miR-129-5p, hsa-miR-3617-5p, hsa-miR-4516, hsa-miR-1290, hsa-miR-6737-5p, hsa-miR-6089, hsa-miR-4742-5p, hsa-miR-1234-3p, hsa-miR-4668-5p, hsa-miR-106b-3p, hsa-miR-3605-5p, hsa-miR-4652-3p, hsa-miR-4439, hsa-miR-199a-5p, hsa-miR-4778-5p, hsa-miR-1909-3p,
hsa-miR-5590-5p, hsa-miR-510-3p, hsa-miR-6748-5p, hsa-miR-6762-5p, hsa-miR-4295, hsa-miR-548ap-3p, hsa-miR-221-5p, hsa-miR-302e, hsa-miR-924, hsa-miR-548g-5p, hsa-miR-6794-5p, hsa-miR-425-5p, hsa-miR-4802-5p, hsa-miR-8063, hsa-miR-497-5p, hsa-miR-203a-3p, hsa-miR-625-3p, hsa-miR-370-5p, hsa-miR-548q, hsa-miR-423-5p, hsa-miR-7843-5p, hsa-miR-4435, hsa-miR-6734-5p, hsa-miR-1208, hsa-miR-4763-3p,
hsa-miR-6787-5p, hsa-miR-500a-5p, hsa-miR-34a-3p, hsa-miR-3650, hsa-miR-4719, hsa-miR-6811-5p, hsa-miR-3927-3p, hsa-miR-1229-3p, hsa-miR-6768-5p, hsa-miR-196a-5p, hsa-miR-4510, hsa-miR-548f-3p, hsa-miR-6776-5p, hsa-miR-548av-3p, hsa-miR-215-3p, hsa-miR-661, hsa-miR-6807-3p, hsa-miR-3943, hsa-miR-1910-3p, hsa-miR-6766-5p, hsa-miR-6871-5p, hsa-miR-4748, hsa-miR-335-3p, hsa-miR-670-3p, hsa-miR-422a,
hsa-miR-1247-3p, hsa-miR-6875-3p, hsa-miR-4505, hsa-miR-203b-5p, hsa-miR-4476, hsa-miR-6817-3p, hsa-miR-5192, hsa-miR-454-3p, hsa-miR-1297, hsa-miR-29a-5p, hsa-miR-512-3p, hsa-miR-10a-5p, hsa-miR-1277-5p, hsa-miR-3065-3p, hsa-miR-4262, hsa-miR-761, hsa-miR-4724-5p, hsa-miR-6726-5p, hsa-miR-6782-5p, hsa-miR-4478, hsa-miR-5089-5p, hsa-miR-2355-5p, hsa-miR-4463, hsa-miR-6507-5p, hsa-miR-371b-5p,
hsa-miR-508-5p, hsa-miR-367-5p, hsa-miR-873-5p, hsa-miR-6074, hsa-miR-4698, hsa-miR-2278, hsa-miR-362-3p, hsa-miR-539-3p, hsa-miR-4279, hsa-miR-548b-5p, hsa-miR-3928-3p, hsa-miR-214-5p, hsa-miR-23b-3p, hsa-miR-548ay-3p, hsa-miR-4683, hsa-miR-4787-5p, hsa-miR-215-5p, hsa-miR-4726-5p, hsa-miR-3117-5p, hsa-miR-4641, hsa-miR-375-3p, hsa-miR-128-2-5p, hsa-miR-450b-3p, hsa-miR-98-3p, hsa-miR-1182,
hsa-miR-4487, hsa-miR-519a-3p, hsa-miR-556-5p, hsa-miR-181d-3p, hsa-miR-7704, hsa-miR-4511, hsa-miR-1245b-3p, hsa-miR-605-3p, hsa-miR-1913, hsa-miR-6836-5p, hsa-miR-3606-3p, hsa-miR-3614-3p, hsa-miR-1289, hsa-miR-146a-3p, hsa-miR-4670-3p, hsa-miR-3619-5p, hsa-miR-873-3p, hsa-miR-6506-5p, hsa-miR-6829-3p, hsa-miR-376a-5p, hsa-miR-1200, hsa-miR-4301, hsa-miR-6751-3p, hsa-miR-24-3p, hsa-miR-5700,
hsa-miR-30b-3p, hsa-miR-6894-5p, hsa-miR-4756-3p, hsa-miR-34c-5p, hsa-miR-1304-5p, hsa-miR-5692b, hsa-miR-33a-5p, hsa-miR-6131, hsa-miR-373-5p, hsa-miR-200a-3p, hsa-miR-6873-5p, hsa-miR-3190-5p, hsa-miR-103a-3p, hsa-miR-519c-3p, hsa-miR-5589-5p, hsa-miR-4282, hsa-miR-608, hsa-miR-6805-5p, hsa-miR-5706, hsa-miR-4781-5p, hsa-miR-450a-2-3p, hsa-miR-378c, hsa-miR-188-5p, hsa-miR-2682-3p, hsa-miR-6755-3p,
hsa-miR-4328, hsa-miR-3202, hsa-miR-548ay-5p, hsa-miR-4458, hsa-miR-6734-3p, hsa-miR-2114-3p, hsa-miR-4324, hsa-miR-543, hsa-miR-99a-5p, hsa-miR-3185, hsa-miR-216a-3p, hsa-miR-6132, hsa-miR-4294, hsa-miR-6501-5p, hsa-miR-8059, hsa-miR-6165, hsa-miR-3612, hsa-miR-107, hsa-miR-6802-3p, hsa-miR-6819-5p, hsa-miR-6509-5p, hsa-miR-6821-3p, hsa-miR-195-5p, hsa-miR-514b-5p, hsa-miR-548aj-3p,
hsa-miR-142-5p, hsa-miR-4745-5p, hsa-miR-513a-5p, hsa-miR-4502, hsa-miR-374a-5p, hsa-miR-6133, hsa-miR-6810-5p, hsa-let-7b-3p, hsa-miR-1283, hsa-miR-151b, hsa-miR-6511b-5p, hsa-miR-4778-3p, hsa-miR-548z, hsa-miR-8082, hsa-miR-1293, hsa-miR-5581-3p, hsa-miR-587, hsa-miR-7150, hsa-miR-892c-5p, hsa-miR-202-3p, hsa-miR-4492, hsa-miR-4503, hsa-miR-4490, hsa-miR-5702, hsa-miR-4261,
hsa-miR-505-3p, hsa-miR-302d-5p, hsa-miR-218-5p, hsa-miR-1284, hsa-miR-3912-5p, hsa-miR-4284, hsa-miR-649, hsa-miR-670-5p, hsa-miR-296-5p, hsa-miR-211-3p, hsa-miR-519d-3p, hsa-miR-23a-3p, hsa-miR-298, hsa-miR-770-5p, hsa-miR-8084, hsa-miR-4428, hsa-miR-7974, hsa-miR-4278, hsa-miR-548x-5p, hsa-miR-5703, hsa-miR-3150a-3p, hsa-miR-3167, hsa-miR-6870-5p, hsa-miR-6847-5p, hsa-miR-5691,
hsa-miR-3617-3p, hsa-miR-150-5p, hsa-miR-30a-5p, hsa-miR-374b-5p, hsa-miR-653-5p, hsa-miR-5001-5p, hsa-miR-1231, hsa-miR-4712-3p, hsa-miR-130a-5p, hsa-miR-4684-5p, hsa-miR-505-5p, hsa-miR-4749-5p, hsa-miR-3144-5p, hsa-miR-153-3p, hsa-miR-181d-5p, hsa-miR-6780a-5p, hsa-miR-625-5p, hsa-miR-552-5p, hsa-miR-548f-5p, hsa-miR-564, hsa-miR-1295b-3p, hsa-miR-6846-5p, hsa-miR-3133, hsa-miR-516b-5p, hsa-miR-598-3p,
hsa-miR-448, hsa-miR-4677-3p, hsa-miR-483-3p, hsa-miR-320e, hsa-miR-1275, hsa-miR-3675-5p, hsa-miR-4743-3p, hsa-miR-6891-5p, hsa-miR-3064-3p, hsa-miR-6833-5p, hsa-miR-4649-3p, hsa-miR-525-3p, hsa-miR-4306, hsa-miR-148a-3p, hsa-miR-548bb-3p, hsa-miR-4481, hsa-miR-331-3p, hsa-miR-4716-3p, hsa-miR-6798-3p, hsa-miR-577, hsa-miR-4312, hsa-miR-370-3p, hsa-miR-9500, hsa-miR-520c-3p, hsa-miR-411-5p,
hsa-miR-5690, hsa-miR-302c-5p, hsa-miR-6720-5p, hsa-miR-126-5p, hsa-miR-205-5p, hsa-miR-627-5p, hsa-miR-6125, hsa-miR-4713-3p, hsa-miR-626, hsa-miR-6844, hsa-miR-6799-5p, hsa-miR-3178, hsa-miR-8057, hsa-miR-550a-3p, hsa-miR-6878-5p, hsa-miR-3140-3p, hsa-miR-18a-3p, hsa-miR-128-3p, hsa-miR-6808-5p, hsa-miR-3664-3p, hsa-miR-5004-3p, hsa-miR-6877-5p, hsa-miR-520e-3p, hsa-miR-5698, hsa-miR-4710,
hsa-miR-4693-3p, hsa-miR-6779-5p, hsa-miR-6780b-5p, hsa-miR-3925-5p, hsa-miR-4703-3p, hsa-miR-5003-5p, hsa-miR-5705, hsa-miR-4784, hsa-miR-4796-3p, hsa-let-7g-5p, hsa-miR-5186, hsa-miR-619-5p, hsa-miR-6744-3p, hsa-miR-3973, hsa-miR-3152-3p, hsa-miR-92a-3p, hsa-miR-196b-5p, hsa-miR-4747-5p, hsa-miR-216b-3p, hsa-miR-2681-5p, hsa-miR-6504-3p, hsa-miR-9-3p, hsa-miR-197-3p, hsa-miR-6128, hsa-miR-3663-5p,
hsa-miR-130b-5p, hsa-miR-6722-3p, hsa-miR-6838-3p, hsa-miR-4672, hsa-miR-377-5p, hsa-miR-580-3p, hsa-miR-342-3p, hsa-miR-4446-5p, hsa-miR-7110-3p, hsa-miR-424-5p, hsa-miR-658, hsa-miR-6512-3p, hsa-miR-367-3p, hsa-miR-640, hsa-miR-1304-3p, hsa-miR-4647, hsa-miR-371a-5p, hsa-miR-6751-5p, hsa-miR-1825, hsa-miR-3127-3p, hsa-miR-593-3p, hsa-miR-301b-5p, hsa-miR-217-5p, hsa-miR-15a-5p, hsa-miR-942-5p,
hsa-miR-6752-3p, hsa-miR-4438, hsa-miR-512-5p, hsa-miR-764, hsa-let-7a-5p, hsa-miR-3606-5p, hsa-miR-223-5p, hsa-miR-4496, hsa-miR-4701-5p, hsa-miR-4520-3p, hsa-miR-6761-5p, hsa-miR-4666a-5p, hsa-miR-4268, hsa-miR-206, hsa-miR-10b-5p, hsa-miR-4789-5p, hsa-miR-362-5p, hsa-miR-579-3p, hsa-miR-3184-5p, hsa-miR-4477a, hsa-miR-494-3p, hsa-miR-518c-5p, hsa-miR-4468, hsa-miR-485-5p, hsa-miR-6077,
hsa-miR-378a-3p, hsa-miR-5688, hsa-miR-365b-3p, hsa-miR-7-5p, hsa-miR-3074-3p, hsa-miR-5572, hsa-miR-6847-3p, hsa-miR-122b-3p, hsa-miR-222-3p, hsa-miR-136-3p, hsa-miR-4660, hsa-miR-520a-3p, hsa-miR-6721-5p, hsa-miR-1912-3p, hsa-miR-1255a, hsa-miR-4761-5p, hsa-miR-548az-3p, hsa-miR-548l, hsa-miR-302b-5p, hsa-miR-548au-5p, hsa-miR-1180-5p, hsa-miR-766-3p, hsa-miR-5011-5p, hsa-miR-651-3p, hsa-miR-3616-3p,
hsa-miR-6499-3p, hsa-miR-3160-3p, hsa-miR-103a-2-5p, hsa-miR-4795-3p, hsa-miR-4518, hsa-miR-6813-3p, hsa-miR-361-3p, hsa-miR-500a-3p, hsa-miR-516a-3p, hsa-miR-4267, hsa-miR-1185-1-3p, hsa-miR-6752-5p, hsa-miR-328-3p, hsa-miR-3121-3p, hsa-miR-4303, hsa-miR-1237-5p, hsa-miR-27b-5p, hsa-miR-194-3p, hsa-miR-520b-3p, hsa-miR-6842-5p, hsa-miR-4433a-3p, hsa-miR-2467-3p, hsa-miR-4714-3p, hsa-miR-1199-5p, hsa-miR-6129,
hsa-miR-6789-5p, hsa-miR-3689a-3p, hsa-miR-4638-3p, hsa-miR-1249-5p, hsa-miR-4260, hsa-miR-5196-5p, hsa-miR-485-3p, hsa-miR-572, hsa-miR-6845-3p, hsa-miR-532-3p, hsa-miR-320d, hsa-miR-5010-5p, hsa-miR-4728-5p, hsa-miR-198, hsa-miR-3942-5p, hsa-miR-6822-5p, hsa-miR-3118, hsa-let-7f-5p, hsa-miR-4274, hsa-miR-548av-5p, hsa-miR-571, hsa-miR-5584-3p, hsa-miR-4697-5p, hsa-miR-6826-3p, hsa-miR-6871-3p,
hsa-miR-5787, hsa-miR-4707-3p, hsa-miR-4534, hsa-miR-550b-2-5p, hsa-miR-1827, hsa-miR-4429, hsa-miR-23c, hsa-miR-6853-5p, hsa-miR-3129-3p, hsa-miR-1238-3p, hsa-miR-4679, hsa-miR-6769b-3p, hsa-miR-29c-3p, hsa-miR-6791-3p, hsa-miR-4722-3p, hsa-miR-6777-5p, hsa-miR-376a-3p, hsa-miR-6069, hsa-miR-3141, hsa-miR-1279, hsa-miR-3165, hsa-miR-664b-3p, hsa-miR-6827-3p, hsa-miR-5585-5p, hsa-miR-4426,
hsa-miR-3609, hsa-miR-656-3p, hsa-miR-6843-3p, hsa-miR-6849-3p, hsa-miR-637, hsa-miR-433-5p, hsa-miR-497-3p, hsa-miR-6893-5p, hsa-miR-4802-3p, hsa-miR-1263, hsa-miR-6857-3p, hsa-miR-4292, hsa-miR-3621, hsa-miR-548a-3p, hsa-miR-4677-5p, hsa-miR-1323, hsa-miR-1226-3p, hsa-miR-548j-3p, hsa-miR-302a-5p, hsa-miR-4768-3p, hsa-miR-4517, hsa-miR-3116, hsa-miR-6848-5p, hsa-miR-20b-5p, hsa-miR-192-5p,
hsa-miR-200c-3p, hsa-miR-4688, hsa-miR-3915, hsa-miR-4272, hsa-miR-1233-5p, hsa-miR-615-5p, hsa-miR-3934-5p, hsa-miR-602, hsa-miR-4480, hsa-miR-500b-3p, hsa-miR-4270, hsa-miR-6855-3p, hsa-miR-106b-5p, hsa-miR-3935, hsa-miR-548c-5p, hsa-miR-4436b-5p, hsa-miR-6883-5p, hsa-miR-1307-3p, hsa-miR-4709-5p, hsa-miR-3692-5p, hsa-miR-4519, hsa-miR-4664-5p, hsa-miR-301b-3p, hsa-miR-3689c, hsa-miR-1251-3p,
hsa-miR-6825-5p, hsa-miR-224-5p, hsa-miR-4422, hsa-miR-378b, hsa-miR-33a-3p, hsa-miR-939-5p, hsa-miR-4743-5p, hsa-miR-548at-5p, hsa-miR-6818-5p, hsa-miR-3907, hsa-miR-6756-3p, hsa-miR-4537, hsa-miR-876-3p, hsa-miR-143-3p, hsa-miR-125a-3p, hsa-miR-4275, hsa-miR-141-5p, hsa-miR-3667-3p, hsa-miR-219b-3p, hsa-miR-4498, hsa-miR-668-3p, hsa-miR-130b-3p, hsa-miR-130a-3p, hsa-miR-4694-5p, hsa-miR-7856-5p,
hsa-miR-4286, hsa-miR-660-3p, hsa-miR-152-3p, hsa-miR-6745, hsa-miR-887-3p, hsa-miR-3689b-3p, hsa-miR-4423-3p, hsa-miR-663a, hsa-miR-6885-5p, hsa-miR-15a-3p, hsa-miR-1207-5p, hsa-miR-548s, hsa-miR-4634, hsa-miR-6858-5p, hsa-miR-139-3p, hsa-miR-6513-3p, hsa-miR-4465, hsa-miR-8068, hsa-miR-30b-5p, hsa-miR-3671, hsa-miR-7114-3p, hsa-miR-3188, hsa-miR-4462, hsa-miR-4640-5p, hsa-miR-4776-3p,
hsa-miR-6758-3p, hsa-miR-548as-5p, hsa-miR-30c-1-3p, hsa-miR-92a-2-5p, hsa-miR-627-3p, hsa-miR-4803, hsa-miR-374c-5p, hsa-miR-3135b, hsa-miR-513c-5p, hsa-miR-1262, hsa-miR-7703, hsa-miR-6864-5p, hsa-miR-1914-3p, hsa-miR-4273, hsa-miR-106a-5p, hsa-miR-6760-3p, hsa-miR-5000-5p, hsa-miR-7107-5p, hsa-miR-25-3p, hsa-miR-1295a, hsa-miR-4421, hsa-miR-15b-5p, hsa-miR-3685, hsa-miR-216a-5p, hsa-miR-214-3p,
hsa-miR-760, hsa-miR-3137, hsa-miR-3666, hsa-miR-877-5p, hsa-miR-570-3p, hsa-miR-149-5p, hsa-miR-142-3p, hsa-miR-6796-3p, hsa-miR-4648, hsa-miR-6124, hsa-miR-147a, hsa-miR-514a-5p, hsa-miR-1183, hsa-miR-6771-3p, hsa-miR-4680-5p, hsa-miR-7153-3p, hsa-miR-6516-5p, hsa-miR-580-5p, hsa-miR-378e, hsa-miR-409-5p, hsa-miR-6864-3p, hsa-miR-650, hsa-miR-7151-5p, hsa-miR-6831-5p, hsa-miR-378a-5p,
hsa-miR-296-3p, hsa-miR-323a-3p, hsa-miR-6742-3p, hsa-miR-744-3p, hsa-miR-5003-3p, hsa-miR-3688-5p, hsa-miR-4643, hsa-miR-1296-3p, hsa-miR-4772-3p, hsa-miR-6894-3p, hsa-miR-7847-3p, hsa-miR-548d-5p, hsa-miR-4316, hsa-miR-301a-5p, hsa-miR-4644, hsa-miR-193b-3p, hsa-miR-4447, hsa-miR-5693, hsa-miR-769-3p, hsa-miR-4524b-3p, hsa-miR-155-5p, hsa-miR-7515, hsa-miR-4464, hsa-miR-646, hsa-miR-3944-5p,
hsa-miR-378i, hsa-miR-3177-5p, hsa-miR-383-3p, hsa-miR-6743-5p, hsa-miR-4514, hsa-miR-323a-5p, hsa-miR-6798-5p, hsa-miR-3689d, hsa-miR-5007-5p, hsa-miR-34a-5p, hsa-miR-3937, hsa-miR-8075, hsa-miR-4768-5p, hsa-miR-34b-3p, hsa-miR-920, hsa-miR-182-5p, hsa-miR-3942-3p, hsa-miR-1185-2-3p, hsa-miR-6716-5p, hsa-miR-4665-5p, hsa-miR-7151-3p, hsa-miR-186-5p, hsa-miR-185-5p, hsa-miR-7853-5p, hsa-miR-4781-3p,
hsa-miR-486-5p, hsa-miR-4731-3p, hsa-miR-6868-3p, hsa-miR-7-2-3p, hsa-miR-1238-5p, hsa-miR-6509-3p, hsa-miR-552-3p, hsa-miR-148a-5p, hsa-miR-7850-5p, hsa-miR-6835-5p, hsa-miR-3166, hsa-miR-1299, hsa-miR-548aq-3p, hsa-miR-6516-3p, hsa-miR-526b-5p, hsa-miR-4649-5p, hsa-miR-3936, hsa-miR-1976, hsa-miR-767-5p, hsa-miR-4472, hsa-miR-4651, hsa-miR-891b, hsa-miR-496, hsa-miR-3169, hsa-miR-99b-5p,
hsa-let-7i-5p, hsa-miR-4433b-3p, hsa-miR-4310, hsa-miR-6889-3p, hsa-miR-6134, hsa-miR-1303, hsa-miR-4653-5p, hsa-miR-6859-3p, hsa-miR-8054, hsa-miR-561-3p, hsa-miR-1268a, hsa-miR-302a-3p, hsa-miR-208a-5p, hsa-miR-7154-5p, hsa-miR-449b-3p, hsa-miR-3659, hsa-miR-6738-5p, hsa-miR-4789-3p, hsa-miR-3156-5p, hsa-miR-3692-3p, hsa-miR-1321, hsa-miR-4669, hsa-miR-509-3-5p, hsa-miR-221-3p, hsa-miR-186-3p,
hsa-miR-5089-3p, hsa-miR-5682, hsa-miR-324-5p, hsa-miR-122-5p, hsa-miR-302b-3p, hsa-miR-6784-5p, hsa-miR-1224-3p, hsa-miR-4678, hsa-miR-1243, hsa-miR-3074-5p, hsa-miR-34c-3p, hsa-miR-6873-3p, hsa-miR-135b-3p, hsa-miR-766-5p, hsa-miR-519b-3p, hsa-let-7e-5p, hsa-miR-519e-5p, hsa-miR-520h, hsa-miR-6086, hsa-miR-376a-2-5p, hsa-miR-96-5p, hsa-miR-802, hsa-miR-558, hsa-miR-27b-3p, hsa-miR-615-3p,
hsa-miR-1260a, hsa-miR-30e-5p, hsa-miR-4450, hsa-miR-330-3p, hsa-miR-93-5p, hsa-miR-6507-3p, hsa-miR-548d-3p, hsa-miR-6756-5p, hsa-miR-6792-5p, hsa-miR-5001-3p, hsa-miR-4695-5p, hsa-miR-5006-5p, hsa-miR-6778-5p, hsa-miR-338-5p, hsa-miR-6893-3p, hsa-miR-3674, hsa-miR-1185-5p, hsa-miR-4259, hsa-miR-3183, hsa-miR-3658, hsa-miR-4662a-5p, hsa-miR-486-3p, hsa-miR-6727-3p, hsa-miR-5583-5p, hsa-miR-607,
hsa-miR-4706, hsa-miR-1227-3p, hsa-miR-5695, hsa-miR-2861, hsa-miR-429, hsa-miR-548az-5p, hsa-miR-4673, hsa-miR-6888-3p, hsa-miR-204-5p, hsa-miR-3662, hsa-miR-597-5p, hsa-miR-5697, hsa-miR-4309, hsa-miR-6794-3p, hsa-miR-1910-5p, hsa-miR-6876-5p, hsa-miR-3123, hsa-miR-548ar-5p, hsa-miR-199b-5p, hsa-miR-1295b-5p, hsa-miR-711, hsa-miR-6515-5p, hsa-miR-4712-5p, hsa-miR-559, hsa-miR-6735-3p,
hsa-miR-6773-3p, hsa-miR-26a-5p, hsa-miR-548y, hsa-miR-33b-5p, hsa-miR-4257, hsa-miR-1273h-5p, hsa-miR-4499, hsa-miR-762, hsa-miR-3198, hsa-miR-192-3p, hsa-miR-1202, hsa-miR-219b-5p, hsa-miR-148b-3p, hsa-miR-5692c, hsa-miR-6795-3p, hsa-miR-1244, hsa-miR-340-3p, hsa-miR-548ax, hsa-miR-4635, hsa-miR-3175, hsa-miR-6715b-5p, hsa-miR-8080, hsa-miR-30c-5p, hsa-miR-6733-3p, hsa-miR-1228-5p,
hsa-miR-6740-3p, hsa-miR-144-3p, hsa-miR-203a-5p, hsa-miR-548a-5p, hsa-miR-6884-5p, hsa-miR-6891-3p, hsa-miR-4786-5p, hsa-miR-4739, hsa-miR-32-3p, hsa-miR-185-3p, hsa-miR-4650-5p, hsa-miR-372-3p, hsa-miR-548at-3p, hsa-miR-302d-3p, hsa-miR-6818-3p, hsa-miR-17-5p, hsa-miR-208b-5p, hsa-miR-6732-3p, hsa-miR-3120-3p, hsa-miR-339-5p, hsa-miR-21-5p, hsa-miR-203b-3p, hsa-miR-1281, hsa-miR-876-5p, hsa-let-7f-2-3p,
hsa-miR-19b-3p, hsa-miR-638, hsa-miR-582-5p, hsa-miR-20b-3p, hsa-miR-301a-3p, hsa-miR-1225-3p, hsa-miR-4330, hsa-miR-3174, hsa-miR-5689, hsa-miR-616-5p, hsa-miR-652-3p, hsa-miR-212-5p, hsa-miR-3677-5p, hsa-miR-4525, hsa-miR-3646, hsa-miR-6760-5p, hsa-miR-603, hsa-miR-891a-3p, hsa-miR-328-5p, hsa-miR-6888-5p, hsa-miR-6856-5p, hsa-miR-3194-5p, hsa-miR-548am-5p, hsa-miR-3654, hsa-miR-3679-5p,
hsa-miR-4722-5p, hsa-miR-4494, hsa-miR-4728-3p, hsa-miR-6126, hsa-miR-330-5p, hsa-miR-6854-5p, hsa-miR-5699-3p, hsa-miR-3154, hsa-miR-4704-5p, hsa-miR-4446-3p, hsa-miR-548e-5p, hsa-miR-6505-3p, hsa-miR-548ab, hsa-miR-944, hsa-miR-3941, hsa-miR-4283, hsa-miR-20a-5p, hsa-miR-7113-5p, hsa-miR-6806-3p, hsa-miR-7111-5p, hsa-miR-93-3p, hsa-miR-664a-5p, hsa-miR-4530, hsa-miR-4307, hsa-miR-516b-3p,
hsa-miR-3678-3p, hsa-miR-6068, hsa-miR-2054, hsa-miR-4755-5p, hsa-miR-8485, hsa-miR-3688-3p, hsa-miR-3191-3p, hsa-miR-193a-3p, hsa-miR-4704-3p, hsa-miR-6510-5p, hsa-miR-181c-5p, hsa-miR-4441, hsa-miR-6879-3p, hsa-miR-499b-5p, hsa-miR-4732-5p, hsa-miR-6785-5p, hsa-miR-6867-5p, hsa-miR-3652, hsa-miR-4652-5p, hsa-miR-6872-3p, hsa-miR-6827-5p, hsa-miR-6781-3p, hsa-miR-1199-3p, hsa-miR-510-5p, hsa-miR-6824-5p,
hsa-miR-548p, hsa-miR-6750-3p, hsa-miR-583, hsa-miR-195-3p, hsa-miR-6718-5p, hsa-miR-8060, hsa-miR-3928-5p, hsa-miR-5047, hsa-miR-223-3p, hsa-miR-5100, hsa-miR-106a-3p, hsa-miR-6809-3p, hsa-miR-3691-3p, hsa-miR-4794, hsa-miR-634, hsa-miR-100-5p, hsa-miR-410-3p, hsa-miR-6791-5p, hsa-miR-25-5p, hsa-miR-101-3p, hsa-miR-7155-5p, hsa-miR-320c, hsa-let-7c-3p, hsa-miR-875-3p, hsa-miR-3675-3p,
hsa-miR-1278, hsa-miR-7111-3p, hsa-miR-4756-5p, hsa-miR-16-5p, hsa-miR-7160-5p, hsa-miR-4763-5p, hsa-miR-6795-5p, hsa-miR-3681-3p, hsa-miR-6777-3p, hsa-miR-4793-5p, hsa-miR-100-3p, hsa-miR-548x-3p, hsa-miR-2467-5p, hsa-miR-3139, hsa-miR-937-5p, hsa-miR-1180-3p, hsa-miR-4779, hsa-miR-4443, hsa-miR-4685-5p, hsa-miR-1264, hsa-miR-548g-3p, hsa-miR-501-5p, hsa-miR-5197-3p, hsa-miR-210-3p, hsa-miR-4299,
hsa-miR-561-5p, hsa-miR-6797-5p, hsa-miR-5582-3p, hsa-miR-3908, hsa-miR-27a-3p, hsa-miR-455-5p, hsa-miR-1286, hsa-miR-6514-3p, hsa-miR-4757-5p, hsa-miR-4725-3p, hsa-miR-8081, hsa-miR-3179, hsa-miR-5701, hsa-miR-5692a, hsa-miR-22-3p, hsa-miR-6716-3p, hsa-miR-544a, hsa-miR-23b-5p, hsa-miR-6830-5p, hsa-miR-378h, hsa-miR-548i, hsa-miR-6832-5p, hsa-miR-5591-5p, hsa-miR-4430, hsa-miR-3613-3p,
hsa-miR-588, hsa-miR-7-1-3p, hsa-miR-548v, hsa-miR-4782-5p, hsa-miR-6736-3p, hsa-miR-6811-3p, hsa-miR-493-3p, hsa-miR-7978, hsa-miR-181a-5p, hsa-miR-3187-3p, hsa-miR-3916, hsa-miR-4692, hsa-miR-1343-3p, hsa-miR-6837-3p, hsa-miR-143-5p, hsa-miR-523-3p, hsa-miR-155-3p, hsa-miR-511-5p, hsa-miR-4423-5p, hsa-miR-384, hsa-miR-513c-3p, hsa-miR-95-3p, hsa-miR-2276-3p, hsa-miR-7157-5p, hsa-miR-548m,
hsa-miR-151a-5p, hsa-miR-6852-5p, hsa-miR-5680, hsa-miR-4308, hsa-miR-6730-5p, hsa-miR-193a-5p, hsa-miR-573, hsa-miR-541-5p, hsa-miR-1267, hsa-miR-6869-5p, hsa-miR-4293, hsa-miR-29b-3p, hsa-miR-3189-5p, hsa-miR-526b-3p, hsa-miR-7851-3p, hsa-miR-3194-3p, hsa-miR-495-3p, hsa-miR-6753-5p, hsa-miR-1306-5p, hsa-miR-4655-5p, hsa-miR-6857-5p, hsa-miR-5002-5p, hsa-miR-6878-3p, hsa-miR-423-3p, hsa-miR-4701-3p,
hsa-miR-708-5p, hsa-miR-26b-5p, hsa-miR-6889-5p, hsa-miR-6838-5p, hsa-miR-3926, hsa-miR-5087, hsa-miR-412-3p, hsa-miR-548ah-5p, hsa-miR-4795-5p, hsa-miR-134-5p, hsa-miR-515-5p, hsa-miR-4252, hsa-miR-342-5p, hsa-miR-6837-5p, hsa-miR-6830-3p, hsa-miR-889-3p, hsa-miR-655-3p, hsa-miR-181b-5p, hsa-miR-31-5p, hsa-miR-6879-5p, hsa-miR-31-3p, hsa-miR-1268b, hsa-miR-4456, hsa-miR-877-3p, hsa-miR-6754-5p,
hsa-miR-125a-5p, hsa-miR-190a-3p, hsa-miR-6851-5p, hsa-miR-4695-3p, hsa-miR-6763-5p, hsa-miR-3200-3p, hsa-miR-5681a, hsa-miR-548ae-5p, hsa-miR-132-3p, hsa-miR-3148, hsa-miR-483-5p, hsa-miR-3972, hsa-miR-4633-5p, hsa-miR-1294, hsa-miR-6895-3p, hsa-miR-433-3p, hsa-miR-191-5p, hsa-miR-641, hsa-miR-8073, hsa-miR-935, hsa-miR-320b, hsa-miR-378f, hsa-miR-4500, hsa-miR-548ac, hsa-miR-137-3p,
hsa-miR-6728-3p, hsa-miR-744-5p, hsa-miR-3663-3p, hsa-miR-6801-3p, hsa-miR-6848-3p, hsa-miR-4533, hsa-miR-548k, hsa-miR-548j-5p, hsa-miR-548ad-5p, hsa-miR-365a-3p, hsa-miR-548ar-3p, hsa-miR-940, hsa-miR-545-3p, hsa-miR-452-5p, hsa-miR-6750-5p, hsa-miR-7109-5p, hsa-miR-484, hsa-miR-524-5p, hsa-miR-7154-3p, hsa-miR-6887-5p, hsa-miR-4460, hsa-miR-6835-3p, hsa-miR-6732-5p, hsa-miR-548w, hsa-miR-431-5p,
hsa-miR-1228-3p, hsa-miR-3200-5p, hsa-miR-1915-5p, hsa-miR-4793-3p, hsa-miR-5696, hsa-miR-1343-5p, hsa-miR-449a, hsa-let-7a-3p, hsa-miR-6885-3p, hsa-miR-509-5p, hsa-miR-6511a-5p, hsa-miR-193b-5p, hsa-miR-124-3p, hsa-miR-548ah-3p, hsa-let-7c-5p, hsa-miR-548as-3p, hsa-miR-6769a-5p, hsa-miR-4493, hsa-miR-548ao-5p, hsa-miR-26b-3p, hsa-miR-335-5p, hsa-miR-421, hsa-miR-500b-5p, hsa-miR-4485-5p, hsa-miR-3184-3p,
hsa-miR-574-5p, hsa-miR-6783-3p, hsa-miR-5010-3p, hsa-miR-4531, hsa-miR-4690-5p, hsa-miR-4483, hsa-miR-3529-3p, hsa-miR-3929, hsa-miR-1266-3p, hsa-miR-1266-5p, hsa-miR-888-3p, hsa-miR-22-5p, hsa-miR-4271, hsa-miR-3161, hsa-miR-122b-5p, hsa-miR-590-5p, hsa-miR-196b-3p, hsa-miR-29a-3p, hsa-miR-4434, hsa-miR-6880-5p, hsa-miR-4736, hsa-miR-6130, hsa-miR-4300, hsa-miR-1-3p, hsa-miR-302f,
hsa-miR-450b-5p, hsa-miR-3616-5p, hsa-miR-3149, hsa-miR-7161-3p, hsa-miR-1250-3p, hsa-miR-6514-5p, hsa-miR-324-3p, hsa-miR-451b, hsa-miR-4317, hsa-miR-488-3p, hsa-miR-6790-3p, hsa-miR-6859-5p, hsa-miR-1253, hsa-miR-7114-5p, hsa-miR-4524b-5p, hsa-miR-363-5p, hsa-miR-3121-5p, hsa-miR-219a-2-3p, hsa-miR-6073, hsa-miR-374a-3p, hsa-miR-6127, hsa-miR-1255b-5p, hsa-miR-8056, hsa-miR-6758-5p, hsa-miR-4471,
hsa-miR-4276, hsa-miR-3125, hsa-miR-6731-5p, hsa-miR-105-5p, hsa-miR-17-3p, hsa-miR-6833-3p, hsa-miR-127-3p, hsa-miR-1252-3p, hsa-miR-548t-3p, hsa-miR-18a-5p, hsa-miR-520d-3p, hsa-miR-8066, hsa-miR-149-3p, hsa-miR-6729-5p, hsa-miR-8055, hsa-miR-4495, hsa-miR-4703-5p, hsa-miR-7106-5p, hsa-miR-4689, hsa-miR-1468-3p, hsa-miR-504-3p, hsa-miR-513a-3p, hsa-miR-128-1-5p, hsa-miR-6747-5p, hsa-miR-376c-3p,
hsa-miR-6816-3p, hsa-miR-140-5p, hsa-miR-369-3p, hsa-miR-1972, hsa-miR-4323, hsa-miR-153-5p, hsa-miR-4662b, hsa-miR-548o-5p, hsa-miR-4327, hsa-miR-329-3p, hsa-miR-665, hsa-miR-4797-5p, hsa-miR-4436b-3p, hsa-miR-3138, hsa-miR-548bb-5p, hsa-miR-6810-3p, hsa-miR-141-3p, hsa-miR-1914-5p, hsa-miR-3672, hsa-miR-6783-5p, hsa-miR-548aa, hsa-miR-490-3p, hsa-miR-6747-3p, hsa-miR-4524a-5p, hsa-miR-617,
hsa-miR-6883-3p, hsa-miR-4470, hsa-miR-4424, hsa-miR-21-3p, hsa-miR-6736-5p, hsa-miR-98-5p, hsa-miR-5006-3p, hsa-miR-6072, hsa-miR-6803-5p, hsa-miR-139-5p, hsa-miR-5093, hsa-miR-5194, hsa-miR-3150b-3p, hsa-miR-503-3p, hsa-miR-466, hsa-miR-6778-3p, hsa-miR-4645-5p, hsa-miR-8083, hsa-miR-2116-5p, hsa-miR-4489, hsa-miR-200b-3p, hsa-miR-4740-5p, hsa-miR-3664-5p, hsa-miR-7152-5p, hsa-miR-6770-5p,
hsa-miR-3134, hsa-miR-320a-3p, hsa-miR-545-5p, hsa-miR-4486, hsa-miR-6765-5p, hsa-miR-519d-5p, hsa-miR-3686, hsa-miR-4280, hsa-miR-613, hsa-miR-1908-5p, hsa-miR-6805-3p, hsa-miR-28-5p, hsa-miR-378d, hsa-miR-187-5p, hsa-miR-4727-3p, hsa-miR-138-5p, hsa-miR-5195-5p, hsa-miR-200c-5p, hsa-miR-539-5p, hsa-miR-6887-3p, hsa-miR-4721, hsa-miR-1184, hsa-miR-548aq-5p, hsa-miR-16-2-3p, hsa-miR-188-3p,
hsa-miR-4731-5p, hsa-miR-449b-5p, hsa-miR-4716-5p, hsa-miR-3159, hsa-miR-5684, hsa-miR-5197-5p, hsa-miR-382-3p, hsa-miR-4790-3p, hsa-miR-432-5p, hsa-miR-372-5p, hsa-miR-2115-3p, hsa-miR-642b-5p, hsa-miR-765, hsa-miR-3120-5p, hsa-miR-6812-5p, hsa-miR-548am-3p, hsa-miR-99b-3p, hsa-miR-1301-3p, hsa-miR-92b-3p, hsa-miR-520g-3p, hsa-miR-4662a-3p, hsa-miR-596, hsa-miR-520d-5p, hsa-miR-548ak, hsa-miR-4723-3p,
hsa-miR-548aj-5p, hsa-miR-610, hsa-miR-7158-3p, hsa-miR-4723-5p, hsa-miR-6890-3p, hsa-miR-6769b-5p, hsa-miR-600, hsa-miR-32-5p, hsa-miR-7161-5p, hsa-miR-23a-5p, hsa-miR-6508-3p, hsa-miR-3919, hsa-miR-1302, hsa-miR-3156-3p, hsa-miR-4418, hsa-miR-4298, hsa-miR-6502-3p, hsa-miR-548n, hsa-miR-363-3p, hsa-miR-7977, hsa-miR-548e-3p, hsa-miR-4524a-3p, hsa-miR-676-5p, hsa-miR-4733-5p, hsa-miR-498-5p,
hsa-miR-3657, hsa-miR-921, hsa-miR-6890-5p, hsa-miR-6090, hsa-miR-145-3p, hsa-miR-503-5p, hsa-miR-3190-3p, hsa-miR-1260b, hsa-miR-3921, hsa-miR-361-5p, hsa-miR-3925-3p, hsa-miR-548ae-3p, hsa-miR-124-5p, hsa-miR-6804-5p, hsa-miR-8085, hsa-miR-584-5p, hsa-miR-7854-3p, hsa-miR-6823-3p, hsa-miR-4767, hsa-miR-125b-5p, hsa-let-7b-5p, hsa-miR-6807-5p, hsa-miR-4667-3p, hsa-miR-1252-5p, hsa-miR-4801,
hsa-miR-6735-5p, hsa-miR-516a-5p, hsa-miR-3975, hsa-miR-3914, hsa-miR-133a-5p, hsa-miR-6821-5p, hsa-miR-548u, hsa-miR-548h-3p, hsa-miR-6787-3p, hsa-miR-7110-5p, hsa-miR-302c-3p, hsa-miR-548t-5p, hsa-miR-2110, hsa-miR-6845-5p, hsa-miR-3136-5p, hsa-miR-7162-5p, hsa-miR-30d-5p, hsa-miR-5590-3p, hsa-miR-340-5p, hsa-miR-4738-3p, hsa-miR-590-3p, hsa-miR-6505-5p, hsa-miR-373-3p, hsa-let-7d-5p, hsa-miR-4999-3p,
hsa-miR-183-5p, hsa-miR-593-5p, hsa-miR-4632-5p, hsa-miR-4488, hsa-let-7f-1-3p, hsa-miR-3668, hsa-miR-548h-5p, hsa-miR-548ap-5p
